# regulation of cell size (GO:0008361)

Organism: Danio rerio
Source: FishEnrichr library GO Biological Process GeneRIF
Set type: genes linked to the term through PubMed papers that mention both

Genes (9):
- mir145 (microRNA 145)
- kctd13 (potassium channel tetramerization domain containing 13)
- tlr2 (toll-like receptor 2)
- tlr7 (toll-like receptor 7)
- rag1 (recombination activating 1)
- tlr3 (toll-like receptor 3)
- tlr8
- tlr1 (toll-like receptor 1)
- grna (granulin a)
